# retromer complex binding

Organism: Arabidopsis thaliana
Source: Gene Ontology annotations
Aspect: molecular function
Evidence codes: IPI physical interaction

Binding to a retromer complex.

Genes annotated directly (1):
- AT2G32760 (UV radiation resistance-associated protein): enables, IPI with VPS34, ATG6, VPS15 PMID:29897620

Identifier: GO:1905394
Parent terms: is a protein-containing complex binding
